Egr2 (early growth response 2) (part 1 of 2)
Rattus norvegicus, UniBind robust binding sites

Method: ChIP-seq peaks with a well-placed motif match, within 1000 bases of a transcription start site

Genes with a site, most supported first (3789):
LOC120093164, Lrp11, Pcmt1, Katna1, Ust, Stxbp5, Fbxo30, Utrn, Pex3, Adat2, Vta1, ENSRNOG00000051831, ENSRNOG00000052007, Cited2, Bclaf1, Enpp1, Sgk1, Hint3, Trmt11, Echdc1, Mtcl3, Slc9a3, Nkd2, Slc12a7, Clptm1l,
Ube2ql1, Nsun2, Srd5a1, Tent4a, ENSRNOG00000056694, Akap12, LOC120100474, Cnksr3, Synj2, Dynlt1, Sod2, Qki, Sft2d1, Mpc1, Rps6ka2, Fam120b, Tbp, Cnot3, ENSRNOG00000056327, Ube2m, Chmp2a, Zbtb45, Rnf225, ENSRNOG00000054183, Zfp444,
Epn1, ENSRNOG00000042414, Shisa7, Il11, Kmt5c, Brsk1, Ppp6r1, Ptprh, Ppp1r12c, Leng8, Ehd2, Dhx34, ENSRNOG00000060587, ENSRNOG00000049661, Zc3h4, Arhgap35, Strn4, Dact3, Ccdc8, Ccdc61, Mypop, Irf2bp1, Dmwd, Six5, Ppp1r37,
Gemin7, Clptm1, Apoe, Nectin2, Bcam, Smg9, Zfp428, Ethe1, Arhgef1, Zfp574, Gsk3a, Erf, Cic, Pafah1b3, Ccdc97, Egln2, Coq8b, Numbl, Blvrb, Sertad1, Prx, Hipk4, C1h19orf47, Ttc9b, Psmc4,
Dyrk1b, Pak4, Zfp36, Plekhg2, Rps16, LOC120100461, Timm50, Fbxo27, Nfkbib, Sirt2, Hnrnpl, Actn4, Kirrel2, Mir3569, Kmt2b, Mag, Usf2, Lgi4, Lsm14a, Kctd15, Cebpg, Cebpa, Lrp3, Gpatch1, Rhpn2,
Dpy19l3, Zfp507, Uri1, Etfb, Shank1, Pold1, Nup62, Ptov1, Prmt1, Prr12, Rcn3, Mir150, Aldh16a1, Lin7b, Nucb1, Plekha4, Rasip1, Ca11, Sphk2, Nomo1, Kcnj11, Gtf2h1, Hps5, ENSRNOG00000050806, Nell1,
Tubgcp5, ENSRNOG00000056932, Cyfip1, Ube3a, Mtmr10, Mef2a, Arrdc4, Chd2, ENSRNOG00000051039, Akap13, Det1, Polg, Pex11a, Ap3s2, Cib1, Hddc3, Man2a2, Crtc3, ENSRNOG00000061889, Iqgap1, Cpeb1, Hdgfl3, Sh3gl3, Mex3b, Stard5,
Tlnrd1, Cemip, Abhd17c, Fah, Tmem135, ENSRNOG00000016848, Picalm, ENSRNOG00000062120, Prcp, Ddias, Fam181b, ENSRNOG00000010769, Gab2, Usp35, Rsf1, Aqp11, Capn5, Acer3, Serpinh1, Arrb1, Tpbgl, Spcs2, Xrra1, Rnf169, Lipt2,
Kcne3, Pgm2l1, Ucp2, Mrpl48, Rab6a, Fam168a, Arhgef17, Atg16l2, Inppl1, Rhog, Trim21, Trim68, Fhip1b, Cavin3, Trim3, Arfip2, Timm10b, Dnhd1, Taf10, Mrpl17, Ppfibp2, ENSRNOG00000014214, Akip1, Ascl3, Dennd5a,
Tmem41b, Wee1, Sbf2, ENSRNOG00000017900, Eif4g2, Usp47, Tead1, Bmal1, Btbd10, Far1, Psma1, Insc, Snord14a, Syt17, Gprc5b, Dcun1d3, Lyrm1, Eef2k, Polr3e, Ubfd1, Ears2, Chp2, Prkcb, Rbbp6, Tnrc6a,
Lcmt1, ENSRNOG00000057696, Rabep2, Tufm, Atxn2l, Sult1a1, Mapk3, Aldoa, Kctd13, Sez6l2, Asphd1, Maz, Znf768, Zfp629, Rnf40, Cfap119, Bcl7c, Mir762, Fbxl19, Kat8, ENSRNOG00000019585, Fus, Inpp5f, Mcmbp, Plekha1,
Acadsb, Ikzf5, Fam53b, Uros, Bccip, Dock1, C1h10orf143, Glrx3, Ppp2r2d, Bnip3, Bet1l, Ric8a, Sirt3, Psmd13, Lmntd2, Phrf1, Irf7, Cdhr5, Ctsd, Igf2, Cd81, Cdkn1c, Nap1l4, Osbpl5, Dhcr7,
Shank2, Ppfia1, Fadd, Fgf4, Lto1, Tpcn2, Cpt1a, Kmt5b, Chka, Tcirg1, Tmem134, Aip, Coro1b, Rps6kb2, Ppp1ca, Pold4, Ankrd13d, Kdm2a, Pc, ENSRNOG00000057099, Lrfn4, Rbm4b, Rbm14, Ccdc87, Ccs,
Yif1a, Cnih2, Rab1b-ps1, Klc2, Sf3b2, Sart1, Drap1, Bles03, ENSRNOG00000046560, Efemp2, Mus81, Cfl1, Ap5b1, Map3k11, Fam89b, Scyl1, ENSRNOG00000062158, Capn1, Snx15, Atg2a, Sf1, Nrxn2, Rps6ka4, Prdx5, ENSRNOG00000021132,
Esrra, Gpr137, Bad, Plcb3, Fkbp2, Naa40, Rcor2, Zfta, Rtn3, Nxf1, Tmem179b, Lrrn4cl, C1h11orf98, Snora57, Ints5, Ganab, ENSRNOG00000019804, Rom1, B3gat3, Eef1g, Ahnak, Fth1, Fads3, Myrf, Dagla,
Syt7, Cntf, Zfp91, Psat1, Gnaq, C1h9orf40, Carnmt1, Pcsk5, Rfk, ENSRNOG00000058389, C1h9orf85, Smc5, Apba1, Tjp2, Fxn, Pabir1, Smarca2, Vldlr, Rfx3, Jak2, Ermp1, Uhrf2, Sgms1, Minpp1, Atad1,
Pten, Pcgf5, Fgfbp3, Btaf1, Marchf5, Tbc1d12, Zfp518a, ENSRNOG00000051826, Tm9sf3, Lcor, Arhgap19, Frat2, Ubtd1, Mms19, Avpi1, R3hcc1l, Cox15, Cutc, Erlin1, Scd2, Slf2, Sema4g, Mrpl43, Twnk, Lzts2,
Sfxn3, Fbxw4, ENSRNOG00000060966, Npm3, Hps6, Ldb1, Nfkb2, Mir146b, Trim8, Pcgf6, Taf5, Sh3pxd2a, Slk, Sfr1, Ins1, Mxi1, Rbm20, Pdcd4, Bbip1, ENSRNOG00000013993, Vti1a, Nhlrc2, Dclre1a, Adrb1, Afap1l2,
Fhip2a, Vax1, Pdzd8, Rab11fip2, Txndc11, Snn, ENSRNOG00000021902, ENSRNOG00000002574, Emp2, Hapstr1, Usp7, Carhsp1, Pmm2, Tmem186, Eef2kmt, Alg1, Sec14l5, Ubn1, Glyr1, Rogdi, Nudt16l1, Cdip1, Vasn, Pam16, Glis2,
Tfap4, Zfp597, Zfp263, Tnfrsf12a, ENSRNOG00000003721, Elob, Kctd5, Pdpk1, Amdhd2, Atp6v0c, Eci1, Pgp, Pkd1, Fahd1, Hagh, Nubp2, Mrps34, Mapk8ip3, Ift140, Jpt2, Unkl, Cacna1h, Antkmt, Jmjd8, Stub1,
Rhot2, Rab40c, Nprl3, Mpg, Rhbdf1, ENSRNOG00000054610, Bod1, Crebrf, ENSRNOG00000003977, Ubtd2, Stk10, Fbxw11, Pank3, Ccng1, Pwwp2a, Lsm11, Adam19, Trim41, Mapk9, Rasgef1c, Sqstm1, Mgat4b, Canx, ENSRNOG00000046457, ENSRNOG00000057687,
Msantd5, Col23a1, Jade2, Hspa4, Aff4, ENSRNOG00000048174, ENSRNOG00000061210, Rad50, ENSRNOG00000052501, Slc22a4, Pdlim4, Rapgef6, Lyrm7, Gm2a, G3bp1, Galnt10, Gemin5, Zfp672, Rnf187, ENSRNOG00000022725, Guk1, Mrpl55, Atpaf2, Gid4, Llgl1,
Usp22, Aldh3a2, Epn2, Prpsap2, Ulk2, Akap10, Specc1, Adora2b, Zswim7, Ttc19, Trpv2, LOC120095429, Snord49b, Snord49a, Tmem220, Usp43, Pfas, Borcs6, ENSRNOG00000037672, Vamp2, Cntrob, Trappc1, Tmem88, Tp53, Atp1b2,
Mpdu1, Eif4a1, Kctd11, Ppp1r2l1, Neurl4, Eif5a, ENSRNOG00000058245, Gabarap, Phf23, Dvl2, Dlg4, Bacc1, Mink1, Pfn1, Spag7, Kif1c, Zfp3, Rabep1, Smim48, ENSRNOG00000014072, Mybbp1a, Ube2g1, Camkk1, Ncbp3, Haspin,
Emc6, Tax1bp3, Shpk, Ctns, ENSRNOG00000057228, Pafah1b1, Mnt, Sgsm2, Tsr1, Dph1, Mir22, Mir6326, Tp53i13, Ankrd13b, Pitpna, Inpp5k, Myo1c, Ywhae, Rflnb, Nxn, Phf12, Sez6, Pipox, Myo18a, Traf4,
Nek8, ENSRNOG00000012579, Rab34, Bltp2, Aldoc, Poldip2, Vma12, Ccnq, Lyrm9, Ksr1, Suz12, ENSRNOG00000021685, Cct6b, Zfp830, Rffl, Ddx52, Synrg, Dhrs11, Ggnbp2, Myo19, Ppm1d, Tbx2, Cltc, Ypel2, Smg8,
Prr11, Ska2, Rad51c, Tex14, Dynll2, Vezf1, Mrps23, Coil, Mmd, Utp18, Spag9, Ankrd40, Mrpl27, Xylt2, ENSRNOG00000060524, Col1a1, Ppp1r9b, Spop, Phospho1, Ube2z, Atp5mc1, Nfe2l1, Copz2, Mir152, ENSRNOG00000060787,
Sp2, Kpnb1, ENSRNOG00000050635, Pip4k2b, ENSRNOG00000058169, Lasp1, Cacnb1, Cdk12, ENSRNOG00000057028, ENSRNOG00000060511, Pgap3, Erbb2, Nr1d1, Msl1, Rara, Eif1, Nt5c3b, Klhl10, Klhl11, Acly, Nkiras2, Kcnh4, Stat5a, Atp6v0a1, Coasy,
Plekhh3, Wnk4, Aarsd1, Vat1, ENSRNOG00000061083, ENSRNOG00000057955, Dusp3, Mpp2, G6pc3, Ubtf, Slc25a39, Grn, Fam171a2, Itga2b, Adam11, Acbd4, Hexim1, Hexim2, Arhgap27, Nsf, Mapt, Tanc2, Strada, Ccdc47, Ddx42,
Polg2, Cep95, Ddx5, C10h17orf58, Psmd12, Prkca, ENSRNOG00000036745, AC106648.1, Amz2, Wipi1, Prkar1a, Cog1, Cpsf4l, Cdc42ep4, Sdk2, Kif19, Btbd17, Nherf1, Nat9, Slc38a12, Otop2, Ush1g, Cdr2l, Atp5pd, Kctd2,
Jpt1, LOC120095367, Mrps7, Gga3, Grb2, Mir3577, Galk1, H3f3b, Wbp2, Trim47, Fbf1, Acox1, Prpsap1, Sphk1, Ube2o, Rhbdf2, Mfsd11, Srsf2, Mgat5b, Sec14l1, Tmc6, Birc5, Cyth1, Usp36, ENSRNOG00000003148,
Cant1, Cbx8, Eif4a3, Nptx1, Chmp6, Baiap2, Mir3065, Cep131, Faap100, Hgs, Arl16, Mrpl12, Slc25a10, P4hb, Arhgdia, Gps1, Rfng, Dus1l, Fasn, Foxk2, Rab40b, ENSRNOG00000059559, Tbcd, Qtgal, Metrnl,
Cggbp1, Vgll3, Gbe1, Usp25, Mrpl39, App, Adamts1, Adamts5, Hemk2, Eva1c, Cfap298, Il10rb, Ifngr2, Son, Gart, Itsn1, Cryzl1, Cbr3, Dop1b, Morc3, Ttc3, Pigp, Ets2, Mir6325, Bace2,
Prdm15, Zbtb21, Arl6, Cldnd1, Dcbld2, Impg2, Zbtb11, Alcam, Cblb, ENSRNOG00000060133, Cd47, Usf3, Atp6v1a, Naa50, Igsf11, B4galt4, Arhgap31, Adprh, Gsk3b, Gtf2e1, Rabl3, Eaf2, Iqcb1, Fam162a, Mix23,
Hacd2, Kalrn, Zfp148, Osbpl11, Lmln, Lrch3, Tfrc, Pcyt1a, Wdr53, ENSRNOG00000061515, Acap2, Xxylt1, ENSRNOG00000001724, Mb21d2, Fgf12, Ccdc50, Il1rap, Eif4a2, Tra2b, Igf2bp2, ENSRNOG00000056559, Ephb3, Dvl3, Parl, Comt,
Txnrd2, Tango2, Dgcr8, Zdhhc8, Slc25a1, Dgcr2, Ccdc74a, Snap29, Pi4ka, Tmem191c, Hic2, Ube2l3, Mapk1, Top3b, Cebpd, Mcm4, Prkdc, Pnpla6, Snapc2, Map2k7, Uspl1, Ubl3, Pan3, ENSRNOG00000055687, Gsx1,
Rnf6, Arpc1b, Trrap, Baiap2l1, Bri3, Lmtk2, Fam220a, Rac1, Daglb, Ints15, Fscn1, Actb, ENSRNOG00000054485, Wipi2, Radil, Foxk1, ENSRNOG00000024342, Brat1, Ttyh3, Lfng, Eif3b, Snx8, Mafk, Micall2, Chlsn,
Gpr146, Cox19, Get4, Dnaaf5, Pdgfa, Fam20c, Dhrsx, Asmtl, Akap17a, Zscan21, Mcm7, Ap4m1, Taf6, Cnpy4, Trappc14, Irs3, Actl6b, Gnb2, Pop7, Trip6, Ap1s1, Plod3, Znhit1, Cux1, Sh2b2,
ENSRNOG00000001426, Polr2j, Ywhag, Tmem120a, Rhbdd2, Ccl26, Baz1b, Tbl2, Vps37d, Clip2, Gtf2i, Galnt17, Kctd7, Nipsnap2, Mmp17, Stx2, Ubc, Scarb1, Ncor2, Ccdc92, Gtf2h3, Eif2b1, Tmed2, Snrnp35, Sbno1,
ENSRNOG00000058740, Cdk2ap1, Ogfod2, Denr, ENSRNOG00000056008, Bcl7a, ENSRNOG00000057941, Orai1, P2rx4, P2rx7, Atp2a2, Arpc3, Gpn3, Fam216a, Vps29, Rad9b, Pptc7, Hvcn1, Ppp1cc, Sh2b3, Acad10, Brap, Erp29, Trafd1, Ptpn11,
Ddx54, Rita1, Fbxo21, Wsb2, Rab35, ENSRNOG00000059703, Gcn1, Rplp0, Pxn, Srsf9, Dynll1, Coq5, Unc119b, Gltp, Fam222a, Ung, Alkbh2, Svop, Ssh1, Tpst2, Hscb, Chek2, Ulk1, Pxmp2, Pole,
Zcchc2, Phlpp1, ENSRNOG00000002791, Kdsr, Gli2, Ptpn4, C13h2orf76, Dbi, Insig2, Actr3, Ubxn4, Cd55, Srgap2, Rab7b, Slc41a1, Elk4, Dstyk, Ppp1r15b, Sox13, Ppfia4, Tmem183a, Cyb5r1, Ppp1r12b, Timm17a, Shisa4,
Ipo9, Nav1, Csrp1, Phlda3, Ddx59, ENSRNOG00000011137, Cdc73, Tpr, Ivns1abp, Trmt1l, Swt1, Rnf2, Tsen15, Rgl1, Arpc5, Smg7, Lamc1, Stx6, Xpr1, Cep350, Tor1aip1, ENSRNOG00000024849, Tor1aip2, Soat1, Abl2,
Rasal2, ENSRNOG00000057851, Rc3h1, Zbtb37, Snord74b, Klhl20, Suco, Vamp4, ENSRNOG00000052673, Mettl18, Firrm, Tiprl, Dcaf6, Mpc2, Rcsd1, Pou2f1, Tada1, ENSRNOG00000051941, Aldh9a1, ENSRNOG00000058096, Olfml2b, Sdhc, Tomm40l, Ndufs2, Usp21,
Nit1, ENSRNOG00000003983, Usf1, Vangl2, Pea15, Igsf8, Tagln2, Cadm3, Fmn2, Sdccag8, Zbtb18, Adss2, ENSRNOG00000004553, Hnrnpu, Drc8, Ahctf1, Sde2, Nvl, Cnih4, ENSRNOG00000052805, Brox, Aida, Hlx, Iars2, Dusp10,
Kctd3, Ptpn14, Nsl1, Ppp2r5a, Slc30a1, AABR07022168.1, Rcor3, Kcnh1, C13h1orf74, Plxna2, Crlf2, Csf2ra, Fgfrl1, Tmem175, Gak, Tmed5, Dipk1a, Glmn, Rpap2, Tgfbr3, Pkd2, Scpppq1, Aff1, Ptpn13, Wdfy3,
Abraxas1, Mrps18c, Helq, Coq2, ENSRNOG00000043926, ENSRNOG00000059915, Hnrnpdl, Hnrnpd, Antxr2, Cnot6l, Ccng2, Ccni, Septin11, Nup54, Sdad1, Uso1, G3bp2, Rchy1, Thap6, Mthfd2l, Cox18, Dck, Mob1b, Ythdc1, Epha5,
Igfbp7, Paics, Ppat, Fip1l1, Scfd2, Slain2, Tec, ENSRNOG00000002553, Ugdh, Pgm2, Rell1, ENSRNOG00000054197, ENSRNOG00000055956, ENSRNOG00000047351, Stim2, Rbpj, Anapc4, Zcchc4, Sepsecs, Sod3, Lap3, Fbxl5, Cpeb2, Bod1l1, Rab28,
ENSRNOG00000010598, Wdr1, Tmem128, Evc2, Tbc1d14, Grpel1, Rps17l4, Htt, Add1, ENSRNOG00000052531, Tnip2, Fam193a, Rnf4, Zfyve28, Cfap99, Mxd4, Nelfa, Maea, Ctbp1, Ywhah, Depdc5, LOC100361879, Prr14l, Pisd, Patz1,
Limk2, Tug1, C14h5orf52, Dusp18, Gal3st1, Tbc1d10a, Mtmr3, Emid1, Xbp1, Urgcp, Polm, Pold2, Ykt6, Camk2b, Ogdh, ENSRNOG00000056150, LOC134478783, Ccm2, Hus1, Fignl1, Egfr, Plek, Cnrip1, Ppp3r1, Spred2,
Cep68, Lgalsl, Peli1, Ugp2, Ehbp1, Cct4, Xpo1, Pus10, Pex13, Pnpt1, Rtn4, Eml6, Erlec1, Dlg5, Camk2g, Fam149b1, Kcnk5, Ube2e1, Nr1d2, Slc4a7, ENSRNOG00000053511, Psmd6, Atxn7, Cep15, Kctd6,
Styx, Gnpnat1, Fermt2, Ddhd1, ENSRNOG00000049130, Samd4a, Peli2, Exoc5, Ap5m1, Ttc5, Parp2, Rpph1, Osgep, Apex1, Pip4p1, Mettl17, Ndrg2, Arhgef40, Zfp219, Supt16h, Chd8, Rab2b, Tox4, Abhd4, Mmp14,
Prmt5, Ajuba, Ppp1r3e, Slc22a17, Efs, Zfhx2, Thtpa, ENSRNOG00000052566, Carmil3, Dcaf11, Psme2, Rnf31, Tm9sf1, Rabggta, Dhrs1, Nop9, Ltb4r2, ENSRNOG00000061157, ENSRNOG00000051238, Pspc1, Eef1akmt1, Zdhhc20, Fgf9, ENSRNOG00000061921, Shisa2,
Nup58, Spata13, Kpna3, Spryd7, Trim13, Dpysl2, ENSRNOG00000038619, Bnip3l, Ppp2r2a, Kctd9, Cdca2, Dock5, Rnaseh2b, Ints6, Wdfy2, Fdft1, Xkr6, Slc25a37, Slc39a14, Polr3d, Mir320a, Bmp1, Rcbtb2, Lrch1, Tpt1,
ENSRNOG00000001030, Akap11, Vwa8, Wbp4, Pcdh8, Dis3, Klf12, Uchl3, ENSRNOG00000024294, ENSRNOG00000045638, Mycbp2, ENSRNOG00000053968, AABR07019088.1, Obi1, Fbxl3, Dnajc3, Rap2a, Ipo5, Dock9, Clybl, Pcca, Itgbl1, Zmiz1, Ppif, Zcchc24,
Dennd6a, Il17rd, Arhgef3, Tasor, Dux4, Il17rb, Chdh, Dcp1a, Nek4, Nisch, Phf7, Bap1, Ncoa4, Mapk8, Tspan14, Med26, Slc35e1, Calr3, C16h19orf44, Eps15l1, ENSRNOG00000014205, Ap1m1, Tpm4, Myo9b, Haus8,
Ocel1, Nr2f6, Ankle1, Ano8, Slc27a1, Arrdc2, Mast3, Pik3r2, Jund, Lsm4, Ell, ENSRNOG00000058038, Rex1bd, Crtc1, Sugp2, Armc6, Borcs8, Rfxank, Mau2, Sugp1, Gmip, Atp6v1b2, Sh3rf1, Clcn3, ENSRNOG00000059212,
Galnt7, Spcs3, Wwc2, Cdkn2aip, Ing2, Stox2, Casp3, Primpol, Slc25a4, Pcm1, Vps37a, Cnot7, Micu3, Tusc3, Dlc1, Lonrf1, Tnks, Leprotl1, Gsr, Rnf122, Eif4ebp1, Rab11fip1, Adgra2, Erlin2, Zfp703,
Thap1, Fnta, Pomk, Ddhd2, ENSRNOG00000015568, Letm2, Fgfr1, Tacc1, Golga7, Kat6a, ENSRNOG00000054572, Vdac3, Mrps31, Xkr5, ENSRNOG00000061179, Rasa3, Upf3a, Cul4a, Pcid2, Arhgef7, Cars2, Rab20, Col4a1, Irs2, Abhd13,
Lig4, Fancc, Ptch1, Zfp367, Dapk1, Tut7, Naa35, Hnrnpk, Kif27, Gkap1, Ubqln1, Hnrnpa0, Trpc7, Tgfbi, Fbxl21, B4galt7, Ddx41, Pdlim7, Dbn1, Prr7, Grk6, Nsd1, Zfp346, Uimc1, Tspan17,
Cdhr2, Rnf44, Faf2, Kiaa1191, Cplx2, Sptlc1, Ror2, Auh, Gadd45g, Fbxw17, Ippk, Card19, Ninj1, Fam120a, Id4, Dek, Nhlrc1, Gmpr, Dtnbp1, Jarid2, Mak, ENSRNOG00000054925, Tmem170b, Nedd9, Tbc1d7,
LOC102547830, Bloc1s5, Txndc5, Snrnp48, Riok1, Cage1, Ssr1, Eci3, Prpf4b, Pxdc1, E2f3, ENSRNOG00000058289, Carmil1, AC130391.1, ENSRNOG00000046636, H2ac12, ENSRNOG00000058444, Zkscan3, Trim27, ENSRNOG00000012490, Yae1, Cdk13, Mrpl32, Psma2, Tbce,
B3galnt2, Arhgap12, Zfp438, Map3k8, Bambi, ENSRNOG00000041870, Epc1, Wac, Ccny, Lgals8, Klf6, Pitrm1, Gdi2, Fbh1, Ankrd16, Pfkfb3, ENSRNOG00000053515, Usp6nl, Echdc3, Upf2, ENSRNOG00000062038, Sec61a2, Phyh, Sephs1, Suv39h2,
Nmt2, Mindy3, Vim, ENSRNOG00000018714, Plxdc2, ENSRNOG00000056540, C17h10orf67, Prtfdc1, ENSRNOG00000059656, Enkur, Thnsl1, Gpr158, Abi1, Nid1, ENSRNOG00000057608, Ero1b, Mtmr1, F8, Abhd3, Mib1, Rmc1, Npc1, Ttc39c, Cabyr, Osbpl1a,
Impact, ENSRNOG00000060341, B4galt6, Zfp24, Rprd1a, Fhod3, Pik3c3, Sft2d3, Lims2, Gypc, LOC120098360, Reep5, Fam13b, Kdm3b, Egr1, Hspa9, Matr3, ENSRNOG00000019062, Apbb3, Diaph1, Rell2, Fchsd1, Pcdh12, Arhgap26, Fgf1,
Yipf5, ENSRNOG00000054049, Sh3rf2, Ppp2r2b, Ccdc112, Fem1c, Tmed7, Eif1a, Commd10, ENSRNOG00000057282, Cep120, ENSRNOG00000054920, Zfp608, Gramd2b, Aldh7a1, Marchf3, Megf10, Slc12a2, Dctn4, Tcof1, Pdgfrb, Ppargc1b, ENSRNOG00000017106, ENSRNOG00000042682, Sh3tc2,
Napg, LOC120098442, Mppe1, Impa2, Spire1, Ptpn2, Tcf4, Poli, Mbd2, Stard6, C18h18orf54, Smad4, Me2, Ska1, Mbd1, Cfap53, Smad7, Smad2, ENSRNOG00000043171, ENSRNOG00000048467, Pias2, St8sia5, ENSRNOG00000045604, Rbfa, ENSRNOG00000052004,
Naa12, Slc66a2, Mbp, Zfp236, Zfp516, Ptgr3, Rttn, Tmx3, Ciao2b, Nae1, Dync1li2, Cdh11, Csnk2a2, Cfap20, Usb1, ENSRNOG00000013460, Ccdc102a, Arl2bp, Psme3ip1, Rspry1, Nup93, Mt3, Amfr, Gnao1, ENSRNOG00000061917,
Large1, Irx5, Fto, Rpgrip1l, Rbl2, Brd7, Heatr3, ENSRNOG00000046982, Cnep1r1, Lonp2, Itfg1, Phkb, Dnaja2, Zfp330, Tecr, Ptger1, Pkn1, Adgre5, Adgrl1, Prkaca, Rfx1, ENSRNOG00000024754, ENSRNOG00000035501, ENSRNOG00000035597, ENSRNOG00000035644,
Zswim4, C19h19orf53, Yju2b, Nacc1, Lyl1, Gadd45gip1, Calr, Gcdh, Rnaseh2a, Prdx2, Dhps, Man2b1, Gab1, Smarca5, Smad1, ENSRNOG00000049370, Tmem184c, Cbfb, B3gnt9, Ripor1, Ctcf, Gfod2, Cenpt, Nutf2, Edc4,
Pskh1, Slc12a4, Nfatc3, Prmt7, Slc7a6os, Zfp90, Utp4, Derpc, Pdf, Terf2, ENSRNOG00000060258, ENSRNOG00000053935, Zfp821, Dhx38, Glg1, Exosc6, Sf3b3, Cog4, Fa2h, Znrf1, Cmip, Mlycd, Cotl1, Usp10, Fbxo31,
ENSRNOG00000057071, Emc8, Cox4i1, Irf8, ENSRNOG00000053910, ENSRNOG00000046599, Banp, Zc3h18, Piezo1, Cdt1, Aprt, Galns, LOC100909916, Cdh15, Chmp1a, Spata33, Cdk10, Zfp276, Vps9d1, Tcf25, ENSRNOG00000062052, Afg3l1, ENSRNOG00000055067, Ccsap, Pgbd5,
C19h1orf198, Fam89a, Sipa1l2, Map10, Ntpcr, Tarbp1, ENSRNOG00000049900, Tomm20, Snora14b, Pard3, Itgb1, ENSRNOG00000061306, Rhobtb3, Gpr150, Lysmd3, Mblac2, Polr3g, Ccnh, Rasa1, Dhfr, ENSRNOG00000013673, Mtx3, Tent2, Homer1, Wdr41,
Iqgap2, Cert1, Polk, Hmgcr, Nsa2, Gfm2, Btf3, Fcho2, Tnpo1, Mrps27, Ptcd2, Map1b, Mccc2, Gtf2h2, Ccnb1, Pik3r1, Mast4, Nln, Sgtb, Kif2a, Elovl7, Plk2, Mier3, Plpp1, Mtrex,
Dhx29, Snx18, ENSRNOG00000011105, Fst, Paip1, Ghr, Rimoc1, Oxct1, Prkaa1, Lifr, Wdr70, Hmgn2l2, Nadk2, Dnajc21, Rai14, Amacr, Npr3, Sub1, Zfr, Mtmr12, Golph3, Marchf11, Ankh, Trio, Ropn1l,
Marchf6, Sema5a, Lrrcc1, Fabp5, Zc2hc1a, Ythdf3, Hltf, Ect2, Tnik, Skil, ENSRNOG00000051777, Actl6a, Pex5l, ENSRNOG00000041989, Mccc1, ENSRNOG00000054039, Arsl, Exosc9, Nudt6, Afg2a, Spry1, Ankrd50, Hspa4l, Mfsd8, Larp1bl,
Jade1, Pcdh10, ENSRNOG00000052002, Setd7, Foxo1, Nhlrc3, Proser1, Ufm1, Supt20h, Exosc8, Alg5, Wwtr1, Tsc22d2, Siah2, Med12l, ENSRNOG00000052809, AABR07010787.1, ENSRNOG00000014420, Tiparp, ENSRNOG00000054441, Shox2, Trim59, Kpna4, Nmd3, Schip1
